# chemorepulsion involved in postnatal olfactory bulb interneuron migration

Organism: Gallus gallus
Source: Gene Ontology annotations
Aspect: biological process
Evidence codes: IEA electronic annotation

The creation and reception of signals that repel olfactory bulb interneurons from the subventricular zone as a component process in tangential migration.

Genes annotated directly (2):
- ROBO1 (roundabout guidance receptor 1): involved in, IEA
- SLIT2 (slit guidance ligand 2): involved in, IEA

Identifier: GO:0021836
Synonyms: negative chemotaxis involved in postnatal olfactory bulb interneuron migration
Parent terms: is a negative chemotaxis; part of postnatal olfactory bulb interneuron migration
